N-carbamoylputrescine amidase activity
Arabidopsis thaliana, Gene Ontology annotations

Catalysis of the reaction: N-carbamoylputrescine + H2O + 2 H+ = CO2 + NH4 + putrescine.

Identifier: GO:0050126
Parent terms: is a hydrolase activity, acting on carbon-nitrogen (but not peptide) bonds, in linear amides
Aspect: molecular function
Evidence codes: IBA biological aspect of ancestor; IDA direct assay; IEA electronic annotation

Genes annotated directly (1):
- NLP1 (nitrilase-like protein 1): enables, IDA PMID:12435743; IEA; IBA
